Organism: Drosophila melanogaster
Source: FlyEnrichr library GO Biological Process GeneRIF
Set type: genes linked to the term through PubMed papers that mention both

Genes (13):
- 192347
- Abl (Abl tyrosine kinase)
- Ets96B (Ets96B)
- hh (hedgehog)
- l(2)gl (lethal (2) giant larvae)
- N (Notch)
- park (parkin)
- Pink1 (PTEN-induced putative kinase 1)
- pn (prune)
- Rho1 (Rho1)
- Sik3 (Salt-inducible kinase 3)
- smo (smoothened)
- TFAM (mitochondrial transcription factor A)

Gene set: nucleotide phosphorylation (GO:0046939)
